Organism: Homo sapiens
Source: Enrichr library Enrichr Users Contributed Lists 2020
Set type: gene lists contributed by users
Resource: https://maayanlab.cloud/Enrichr

Genes (18):
- ORAI2 (ORAI calcium release-activated calcium modulator 2)
- HSPA5 (heat shock protein family A (Hsp70) member 5)
- ITPR2 (inositol 1,4,5-trisphosphate receptor type 2)
- ORAI1 (ORAI calcium release-activated calcium modulator 1)
- STIM1 (stromal interaction molecule 1)
- CALR (calreticulin)
- HSP90B1 (heat shock protein 90 beta family member 1)
- HSP90B2P (heat shock protein 90 beta family member 2, pseudogene)
- ATP2B3 (ATPase plasma membrane Ca2+ transporting 3)
- ATP2A2 (ATPase sarcoplasmic/endoplasmic reticulum Ca2+ transporting 2)
- ATP2B2 (ATPase plasma membrane Ca2+ transporting 2)
- ATP2B1 (ATPase plasma membrane Ca2+ transporting 1)
- STIM2 (stromal interaction molecule 2)
- ATP2B4 (ATPase plasma membrane Ca2+ transporting 4)
- ATP2A3 (ATPase sarcoplasmic/endoplasmic reticulum Ca2+ transporting 3)
- ITPR1 (inositol 1,4,5-trisphosphate receptor type 1)
- ITPR3 (inositol 1,4,5-trisphosphate receptor type 3)
- ATP2A1 (ATPase sarcoplasmic/endoplasmic reticulum Ca2+ transporting 1)

Set: These are the calcium signaling genes
